DG(22:0/0:0/18:4n3)
Homo sapiens, Harmonizome dataset HMDB Metabolites of Enzymes

Link: http://www.hmdb.ca/metabolites/HMDB56106
Set type: metabolite
Association: protein-metabolite associations by manual literature curation
Measurement: association by literature curation

Genes (108):
- PLCB1 (phospholipase C beta 1)
- PRKCQ (protein kinase C theta)
- PNLIPRP2 (pancreatic lipase related protein 2 (gene/pseudogene))
- DGKA (diacylglycerol kinase alpha)
- PLPP3 (phospholipid phosphatase 3)
- PRKD3 (protein kinase D3)
- RAF1 (Raf-1 proto-oncogene, serine/threonine kinase)
- LIPC (lipase C, hepatic type)
- CDIPT (CDP-diacylglycerol--inositol 3-phosphatidyltransferase)
- LIPE (lipase E, hormone sensitive type)
- PLEKHM3 (pleckstrin homology domain containing M3)
- ARHGAP45 (Rho GTPase activating protein 45)
- SGMS1 (sphingomyelin synthase 1)
- DGKH (diacylglycerol kinase eta)
- ARHGEF28 (Rho guanine nucleotide exchange factor 28)
- PNPLA3 (patatin like domain 3, 1-acylglycerol-3-phosphate O-acyltransferase)
- TRPC7 (transient receptor potential cation channel subfamily C member 7)
- PNLIPRP1 (pancreatic lipase related protein 1)
- PCYT1A (phosphate cytidylyltransferase 1A, choline)
- CIT (citron rho-interacting serine/threonine kinase)
- DGKG (diacylglycerol kinase gamma)
- PLCD4 (phospholipase C delta 4)
- SGMS2 (sphingomyelin synthase 2)
- RASGRP1 (RAS guanyl releasing protein 1)
- LIPG (lipase G, endothelial type)
- PLCZ1 (phospholipase C zeta 1)
- GMIP (GEM interacting protein)
- PRKCD (protein kinase C delta)
- PNPLA2 (patatin like domain 2, triacylglycerol lipase)
- AKAP13 (A-kinase anchoring protein 13)
- DGAT1 (diacylglycerol O-acyltransferase 1)
- PITPNM1 (phosphatidylinositol transfer protein membrane associated 1)
- AWAT1 (acyl-CoA wax alcohol acyltransferase 1)
- DEF8 (differentially expressed in FDCP 8 homolog)
- SLC27A1 (solute carrier family 27 member 1)
- ARHGEF2 (Rho/Rac guanine nucleotide exchange factor 2)
- MOGAT2 (monoacylglycerol O-acyltransferase 2)
- PLCB4 (phospholipase C beta 4)
- ARAF (A-Raf proto-oncogene, serine/threonine kinase)
- PLCE1 (phospholipase C epsilon 1)
- ROCK2 (Rho associated coiled-coil containing protein kinase 2)
- PLPP1 (phospholipid phosphatase 1)
- PNLIP (pancreatic lipase)
- RASGRP2 (RAS guanyl releasing protein 2)
- CDS2 (CDP-diacylglycerol synthase 2)
- PGS1 (phosphatidylglycerophosphate synthase 1)
- PRKD2 (protein kinase D2)
- RASSF1 (Ras association domain family member 1)
- VAV2 (vav guanine nucleotide exchange factor 2)
- PRKCZ (protein kinase C zeta)
- PLCD3 (phospholipase C delta 3)
- PRKCE (protein kinase C epsilon)
- PLCH2 (phospholipase C eta 2)
- UNC13A (unc-13 homolog A)
- PRKCI (protein kinase C iota)
- CDC42BPB (CDC42 binding protein kinase beta)
- TNS2 (tensin 2)
- TRPC6 (transient receptor potential cation channel subfamily C member 6)
- CDC42BPG (CDC42 binding protein kinase gamma)
- PNPLA4 (patatin like domain 4, phospholipase and triacylglycerol lipase)
- ARHGAP29 (Rho GTPase activating protein 29)
- TRPC3 (transient receptor potential cation channel subfamily C member 3)
- DAGLA (diacylglycerol lipase alpha)
- PLCB3 (phospholipase C beta 3)
- KSR2 (kinase suppressor of ras 2)
- RAPGEF2 (Rap guanine nucleotide exchange factor 2)
- UNC13B (unc-13 homolog B)
- PLCH1 (phospholipase C eta 1)
- KSR1 (kinase suppressor of ras 1)
- STAC3 (SH3 and cysteine rich domain 3)
- CDC42BPA (CDC42 binding protein kinase alpha)
- PNLIPRP3 (pancreatic lipase related protein 3)
- CEL (carboxyl ester lipase)
- PLCD1 (phospholipase C delta 1)
- PLPP2 (phospholipid phosphatase 2)
- DGKK (diacylglycerol kinase kappa)
- PRKD1 (protein kinase D1)
- CDS1 (CDP-diacylglycerol synthase 1)
- AWAT2 (acyl-CoA wax alcohol acyltransferase 2)
- AGK (acylglycerol kinase)
- DGKQ (diacylglycerol kinase theta)
- GAL3ST1 (galactose-3-O-sulfotransferase 1)
- PRKCB (protein kinase C beta)
- DGKD (diacylglycerol kinase delta)
- PRKCH (protein kinase C eta)
- MYO9B (myosin IXB)
- PLCB2 (phospholipase C beta 2)
- ROCK1 (Rho associated coiled-coil containing protein kinase 1)
- DGKB (diacylglycerol kinase beta)
- MOGAT1 (monoacylglycerol O-acyltransferase 1)
- PLEKHM1 (pleckstrin homology and RUN domain containing M1)
- PRKCG (protein kinase C gamma)
- LIPF (lipase F, gastric type)
- UNC13C (unc-13 homolog C)
- RASGRP4 (RAS guanyl releasing protein 4)
- DGKI (diacylglycerol kinase iota)
- PLCG2 (phospholipase C gamma 2)
- PRKCA (protein kinase C alpha)
- CHPT1 (choline phosphotransferase 1)
- DGAT2 (diacylglycerol O-acyltransferase 2)
- LPL (lipoprotein lipase)
- MOGAT3 (monoacylglycerol O-acyltransferase 3)
- DGAT2L6 (diacylglycerol O-acyltransferase 2 like 6)
- DGKE (diacylglycerol kinase epsilon)
- BRAF (B-Raf proto-oncogene, serine/threonine kinase)
- DAGLB (diacylglycerol lipase beta)
- PLCG1 (phospholipase C gamma 1)
- VAV3 (vav guanine nucleotide exchange factor 3)
